# FGF3

Organism: Homo sapiens
Source: Harmonizome dataset Pathway Commons Protein-Protein Interactions
Set type: interacting protein
Association: protein-protein associations from low-throughput or high-throughput protein-protein interaction data
Measurement: association by data aggregation

fibroblast growth factor 3. The protein encoded by this gene is a member of the fibroblast growth factor (FGF) family. FGF family members possess broad mitogenic and cell survival activities and are involved in a variety of biological processes including embryonic development, cell growth, morphogenesis, tissue repair, tumor growth and invasion. This gene was identified by its similarity with mouse fgf3/int-2, a proto-oncogene activated in virally induced mammary tumors in the mouse. Frequent amplification of this gene has been found in human tumors, which may be important for neoplastic transformation and tumor progression. Studies of the similar genes in mouse and chicken suggested the role in inner ear formation. [provided by RefSeq, Jul 2008] (NCBI Entrez Gene Database, 2248)

Genes (150):
- TRAT1 (T cell receptor associated transmembrane adaptor 1)
- GNB1 (G protein subunit beta 1)
- IRS2 (insulin receptor substrate 2)
- IGHG3 (immunoglobulin heavy constant gamma 3 (G3m marker))
- GAB2 (GRB2 associated binding protein 2)
- NRG4 (neuregulin 4)
- PDGFRA (platelet derived growth factor receptor alpha)
- ERBB4 (erb-b2 receptor tyrosine kinase 4)
- GRB2 (growth factor receptor bound protein 2)
- FCGR1A (Fc gamma receptor Ia)
- SHC1 (SHC adaptor protein 1)
- KLRC2 (killer cell lectin like receptor C2)
- TUBG1 (tubulin gamma 1)
- BRK1 (BRICK1 subunit of SCAR/WAVE actin nucleating complex)
- BTC (betacellulin)
- HBEGF (heparin binding EGF like growth factor)
- HLA-E (major histocompatibility complex, class I, E)
- POLR2C (RNA polymerase II subunit C)
- AKT2 (AKT serine/threonine kinase 2)
- AKT3 (AKT serine/threonine kinase 3)
- CD80 (CD80 molecule)
- NRG1 (neuregulin 1)
- RPS2 (ribosomal protein S2)
- GNB5 (G protein subunit beta 5)
- PLCG2 (phospholipase C gamma 2)
- PIK3CA (phosphatidylinositol-4,5-bisphosphate 3-kinase catalytic subunit alpha)
- PDGFRB (platelet derived growth factor receptor beta)
- MYO18A (myosin XVIIIA)
- LRRFIP1 (LRR binding FLII interacting protein 1)
- KIT (KIT proto-oncogene, receptor tyrosine kinase)
- KLB (klotho beta)
- PIK3CD (phosphatidylinositol-4,5-bisphosphate 3-kinase catalytic subunit delta)
- RHOA (ras homolog family member A)
- KDR (kinase insert domain receptor)
- CPSF6 (cleavage and polyadenylation specific factor 6)
- CD86 (CD86 molecule)
- GAB1 (GRB2 associated binding protein 1)
- PLCG1 (phospholipase C gamma 1)
- CD19 (CD19 molecule)
- GNB2 (G protein subunit beta 2)
- PTPN11 (protein tyrosine phosphatase non-receptor type 11)
- KL (klotho)
- CNTRL (centriolin)
- CD28 (CD28 molecule)
- VAV3 (vav guanine nucleotide exchange factor 3)
- CD3G (CD3 gamma subunit of T-cell receptor complex)
- FYN (FYN proto-oncogene, Src family tyrosine kinase)
- IGLC1 (immunoglobulin lambda constant 1)
- PDGFA (platelet derived growth factor subunit A)
- FGFR3 (fibroblast growth factor receptor 3)
- MAPK1 (mitogen-activated protein kinase 1)
- CDC37 (cell division cycle 37, HSP90 cochaperone)
- SH2D2A (SH2 domain containing 2A)
- MAPK3 (mitogen-activated protein kinase 3)
- TYROBP (transmembrane immune signaling adaptor TYROBP)
- BCR (BCR activator of RhoGEF and GTPase)
- GNG7 (G protein subunit gamma 7)
- ERBB2 (erb-b2 receptor tyrosine kinase 2)
- IGHG4 (immunoglobulin heavy constant gamma 4 (G4m marker))
- TEC (tec protein tyrosine kinase)
- LCK (LCK proto-oncogene, Src family tyrosine kinase)
- NRG3 (neuregulin 3)
- PIK3R1 (phosphoinositide-3-kinase regulatory subunit 1)
- NCKAP1 (NCK associated protein 1)
- CEP43 (centrosomal protein 43)
- EGFR (epidermal growth factor receptor)
- FGFR4 (fibroblast growth factor receptor 4)
- TXK (TXK tyrosine kinase)
- AXL (AXL receptor tyrosine kinase)
- PIP5K1A (phosphatidylinositol-4-phosphate 5-kinase type 1 alpha)
- HRAS (HRas proto-oncogene, GTPase)
- KLRD1 (killer cell lectin like receptor D1)
- GNGT1 (G protein subunit gamma transducin 1)
- B2M (beta-2-microglobulin)
- SOS1 (SOS Ras/Rac guanine nucleotide exchange factor 1)
- IRS1 (insulin receptor substrate 1)
- WASF2 (WASP family member 2)
- GNG13 (G protein subunit gamma 13)
- PIK3R3 (phosphoinositide-3-kinase regulatory subunit 3)
- IGHG2 (immunoglobulin heavy constant gamma 2 (G2m marker))
- RAC1 (Rac family small GTPase 1)
- FGFR2 (fibroblast growth factor receptor 2)
- LAT2 (linker for activation of T cells family member 2)
- FRS2 (fibroblast growth factor receptor substrate 2)
- TRIM24 (tripartite motif containing 24)
- GNG8 (G protein subunit gamma 8)
- EBNA1BP2 (EBNA1 binding protein 2)
- LAT (linker for activation of T cells)
- SRC (SRC proto-oncogene, non-receptor tyrosine kinase)
- GNG12 (G protein subunit gamma 12)
- ZMYM2 (zinc finger MYM-type containing 2)
- IGKC (immunoglobulin kappa constant)
- VAV1 (vav guanine nucleotide exchange factor 1)
- EGF (epidermal growth factor)
- GNGT2 (G protein subunit gamma transducin 2)
- KITLG (KIT ligand)
- EREG (epiregulin)
- PDPK1 (3-phosphoinositide dependent protein kinase 1)
- IGLC3 (immunoglobulin lambda constant 3 (Kern-Oz+ marker))
- ABI1 (abl interactor 1)
- VEGFA (vascular endothelial growth factor A)
- PIK3CB (phosphatidylinositol-4,5-bisphosphate 3-kinase catalytic subunit beta)
- HSP90AA1 (heat shock protein 90 alpha family class A member 1)
- NRAS (NRAS proto-oncogene, GTPase)
- GNG10 (G protein subunit gamma 10)
- AKT1 (AKT serine/threonine kinase 1)
- PIK3AP1 (phosphoinositide-3-kinase adaptor protein 1)
- PIK3R5 (phosphoinositide-3-kinase regulatory subunit 5)
- FRS3 (fibroblast growth factor receptor substrate 3)
- FGFR1OP2 (FGFR1 oncogene partner 2)
- VAV2 (vav guanine nucleotide exchange factor 2)
- GNB4 (G protein subunit beta 4)
- SYK (spleen associated tyrosine kinase)
- GNG5 (G protein subunit gamma 5)
- IGLC2 (immunoglobulin lambda constant 2)
- FGFR1 (fibroblast growth factor receptor 1)
- GRAP2 (GRB2 related adaptor protein 2)
- KRAS (KRas proto-oncogene, GTPase)
- FGF19 (fibroblast growth factor 19)
- CUX1 (cut like homeobox 1)
- IGLC6 (immunoglobulin lambda constant 6)
- CYFIP2 (cytoplasmic FMR1 interacting protein 2)
- KLRK1 (killer cell lectin like receptor K1)
- PIK3R2 (phosphoinositide-3-kinase regulatory subunit 2)
- TREM2 (triggering receptor expressed on myeloid cells 2)
- GNG11 (G protein subunit gamma 11)
- IGKV4-1 (immunoglobulin kappa variable 4-1)
- CD247 (CD247 molecule)
- GNG2 (G protein subunit gamma 2)
- GNG4 (G protein subunit gamma 4)
- ABI2 (abl interactor 2)
- BAIAP2 (BAR/IMD domain containing adaptor protein 2)
- IGHG1 (immunoglobulin heavy constant gamma 1 (G1m marker))
- GNB3 (G protein subunit beta 3)
- WASF1 (WASP family member 1)
- PDGFB (platelet derived growth factor subunit B)
- BTK (Bruton tyrosine kinase)
- LCP2 (lymphocyte cytosolic protein 2)
- PIP5K1C (phosphatidylinositol-4-phosphate 5-kinase type 1 gamma)
- PIK3R6 (phosphoinositide-3-kinase regulatory subunit 6)
- IGKV1-5 (immunoglobulin kappa variable 1-5)
- FCGR2A (Fc gamma receptor IIa)
- PIP5K1B (phosphatidylinositol-4-phosphate 5-kinase type 1 beta)
- PIK3CG (phosphatidylinositol-4,5-bisphosphate 3-kinase catalytic subunit gamma)
- GNG3 (G protein subunit gamma 3)
- NRG2 (neuregulin 2)
- WASF3 (WASP family member 3)
- ITK (IL2 inducible T cell kinase)
- ERBB3 (erb-b2 receptor tyrosine kinase 3)
- FCGR3A (Fc gamma receptor IIIa)

Link: http://www.ncbi.nlm.nih.gov/gene/2248
